GeneRIF Biological Term Annotations
Organism: Homo sapiens
Source: Harmonizome
Statements describing functions of genes distilled from biomedical publications

HLA-A, HLA-B (hlaa0206)
AIFM1, XIAP (diarylheptanoid; A family of plant metabolites with a common 1,7-diphenylheptane structural skeleton, carrying various substituents. They are mainly distributed in the roots, rhizomes and bark of Alpinia, Zingiber, Curcuma and Alnus species. (Chemical Entities of Biological Interest Ontology, CHEBI_78802))
CDKN1A, CTBP1, HDAC6, KLF6, LCOR, MIR615 (lcor; ligand dependent nuclear receptor corepressor. LCOR is a transcriptional corepressor widely expressed in fetal and adult tissues that is recruited to agonist-bound nuclear receptors through a single LxxLL motif, also referred to as a nuclear receptor (NR) box (Fernandes et al., 2003 [PubMed 12535528]).[supplied by OMIM, Mar 2008] (NCBI Entrez Gene Database, 84458))
APP, PSEN1 (appswepresenilin1deltae9deleted)
CDKN2A, HELQ, POLN, PRKDC (poln; polymerase (DNA directed) nu. This gene encodes a DNA polymerase type-A family member. The encoded protein plays a role in DNA repair and homologous recombination. This gene shares its 5' exons with some transcripts from overlapping GeneID: 79441, which encodes an augmentin-like protein complex subunit. [provided by RefSeq, Dec 2014] (NCBI Entrez Gene Database, 353497))
ANO1, ANO3, ANO5, CALM1 (anoctamin)
ATF6, ETS1 (isoquercitrin)
APOE, JCAD, MTPAP (kiaa1462; KIAA1462.  (NCBI Entrez Gene Database, 57608))
IFNG, SLC6A1, SLC6A4 (manually)
MARK2, RNF41, USP8 (rnf41; ring finger protein 41, E3 ubiquitin protein ligase. This gene encodes an E3 ubiquitin ligase. The encoded protein plays a role in type 1 cytokine receptor signaling by controlling the balance between JAK2-associated cytokine receptor degradation and ectodomain shedding. Alternative splicing results in multiple transcript variants. [provided by RefSeq, Jun 2011] (NCBI Entrez Gene Database, 10193))
FABP3, FABP5, FABP7, PAX6, PKNOX1, SLCO1B1 (fabp7)
NUP98, PSIP1 (psip1; PC4 and SFRS1 interacting protein 1.  (NCBI Entrez Gene Database, 11168))
CACNA1C, HTR2A (frontolimbic)
SMARCA4, STAT1 (rnapolymerase)
ANKRD55, DHCR7, GRB14 (ankrd55; ankyrin repeat domain 55.  (NCBI Entrez Gene Database, 79722))
JMJD1C, MIR302A (jmjd1c; jumonji domain containing 1C.  (NCBI Entrez Gene Database, 221037))
CXCL1, CXCL8, NTS, PROM1 (neurotensininterleukin8cxcl1)
DAPK3, TCP10L (tcp10l; t-complex 10-like.  (NCBI Entrez Gene Database, 140290))
NFE2L2, PRDX1, PRDX2, PRDX3, SRXN1 (sulfiredoxin)
NCOA2, TCF23 (tcf23; transcription factor 23. The gene encodes a member of the basic helix-loop-helix transcription factor family. Studies of the orthologous gene in mouse have shown the encoded protein does not bind DNA but may negatively regulate other basic helix-loop-helix factors via the formation of a functionally inactive heterodimeric complex. [provided by RefSeq, May 2010] (NCBI Entrez Gene Database, 150921))
CRP, LGALS3, MMP9, SDC1, SDC4, TNF (glycocalyx; A viscous, carbohydrate rich layer at the outermost periphery of a cell. (Gene Ontology, GO_0030112))
AGER, AKR1B1, GFPT2, PARP1, SERPINE1 (gfpt2; glutamine-fructose-6-phosphate transaminase 2.  (NCBI Entrez Gene Database, 9945))
PDX1, TBX15 (tbx15)
LACRT, PTK2 (solani)
CUL3, KLHL11 (klhl11; kelch-like family member 11.  (NCBI Entrez Gene Database, 55175))
AKT1, CEP68, DCBLD2, EGFR, TRAF6, ZFYVE16 (dcbld2; discoidin, CUB and LCCL domain containing 2.  (NCBI Entrez Gene Database, 131566))
CDKN2A, EDNRB, MC1R (abcd)
SIRT5, SOD1 (succinylation)
BPTF, KAT8, KMT5A, SIRT1, SIRT2, KMT5C (h4k16ac)
ANGPT1, VEGFA (proanthocyanidins)
